# TTC549

Organism: Homo sapiens
Source: Harmonizome dataset DepMap CRISPR Gene Dependency
Set type: cell line
Association: gene-cell line associations by sensitivity of cell line to gene knockdown
Measurement: relative cell proliferation

Atypical Teratoid/Rhabdoid Tumor cell line (Cancer Dependency Map)

Genes (1099):
CCDC82 GDF15 GPR173 C1orf105 ZNF521 DACT2 RELL1 PTRHD1 NUDT5 SIRAL2 CFAP73 GABBR2 GPC3 GCDH FIGN ESX1 NALF2 CLSTN1 TP53INP2 PNRC1 IFT22 TTC9 CCNG1 KLHDC3 SLIT2
TBCEL C20orf202 TRIM39 FGF2 PANX3 PAGE2 CROT OAS3 ZNF624 GPD1L SPATA24 RAD23B CPE TOR3A FBXO33 CUEDC2 GALNT12 GALNT2 ZDHHC2 LRRN4 HYAL2 BNIP5 GJA9 MMD2 RNF146
RTL10 MMP25 ABCG5 POTEE TMEM80 TMEM218 FOXD3 NPRL2 FAM149B1 TRMT44 GORASP1 RXFP4 GALNT7 NPTX2 AUNIP HELLS LEFTY1 ZIM3 LRP6 BID PYGL LRRC57 SHPRH ABCG1 HS3ST3B1
TMEM121B OLAH MS4A4A NME4 SPMIP4 SLC40A1 VAMP2 CEP164 TSC22D1 MEIS2 PRKAB2 HCN3 ZNF579 MPZL1 PHGDH WHRN ZNF18 DENND2B PDXK ARK2C SOX21 LRRC38 DTX1 EME2 PAQR3
SNX9 KCNG4 GDF10 RECK BTBD17 SEL1L3 SENP1 SLC24A3 OR1A2 WWP1 DDX4 ANKRD34A TBL2 TMEM132A CDC42EP5 PTPN18 DIAPH2 WFDC5 CCSAP KLK4 SPRED1 SOAT1 MTCH1 TDRP PTPRS
PTCH1 CSHL1 MYSM1 CREG2 KCTD12 ZNF649 C5orf34 SEC16B GALNT6 SLC47A2 EPS8L1 WLS ERCC6L2 SV2B TATDN1 LRRC24 MSL2 CIMAP1B MC1R FOXF2 RFX2 SIGLEC7 GPX2 MSANTD2 FN3KRP
FOSB H1-5 FGF20 NIPSNAP3B ZNF746 PPP2R2C FRAT2 TMEM109 HHIP SCTR TLCD3B ORAI2 AKT1S1 PMFBP1 ETV3 GJC1 ACSS1 GRK3 AMOTL2 RECQL5 FBXW9 PDCD2L TXNRD2 NOXO1 CYP46A1
ROPN1 PGAP2 CYTH4 OR52K2 THUMPD3 PDE4A POR RASGEF1A FAM24B FOXJ1 SIGLEC9 PGM2L1 RBMXL2 RGS2 ARHGEF11 OR2D3 FBXL14 SNORC TXNL1 CNNM3 CNKSR2 AIMP1 TNFRSF13C MAP3K5 LANCL3
NIPAL2 SETD7 CSRNP2 MTMR7 LTBP2 PUM3 TSEN15 HSPA1L SNX1 PCSK1N IL15 LRRC75A XIAP ZNF639 CLRN2 DSTYK THOP1 CCDC121 TNFSF9 GSN COPS9 MELTF IWS1 DLX1 PHKB
LMTK3 FBXO36 ITGB1BP2 GPR62 MIIP NUDT17 GPR37L1 NUTM1 OR56A1 HIRIP3 URGCP FBXO9 STOML1 RARRES1 QDPR HES5 SNX18 ZNF695 IGSF6 FAT2 DERA ERO1A GPR4 DYNLT4 NMRAL1
EDAR LMAN1L CAMK2N1 SNAP47 TSLIG2 CALML6 NES SLC35G5 PPP2R5C LMTK1 HHIPL1 WNT7A ALKBH3 IRS1 RCAN3 STEAP1 ASB4 SPATA33 MT1HL1 ERLEC1 PRODH CD300LB UTRN USP38 ZC3H7A
NABP2 SLC22A23 CZIB ZNF503 KCTD18 SFT2D1 SPEF1 ZNF24 METTL25B CARMIL3 TCF24 IDH3B WDR44 SYCP2 CACNA1E UHRF2 OR2C3 METTL25 GAA YY1AP1 LRIG2 CLEC18A REC8 PRAMEF2 HIBADH
ZMYM3 DCAF5 TIMP1 SPRY3 NME3 CENPU YPEL4 RTN4 CMTM3 ASRGL1 DMRTB1 FKBP3 GM2A CAND2 RDH14 BRWD3 PRDX6 PDE6D PRMT2 RC3H1 CDR2 APLP1 PPFIBP2 GPANK1 PRKAG3
TPD52L2 OR1L1 FILIP1 SLC1A5 FXYD3 ZNF133 LAMA4 NFATC3 KDM4B SFT2D3 TMEFF1 C5orf15 LOXL1 PHLDA1 RBFOX3 GLRB IQCJ LDLRAD2 GLO1 SZT2 C16orf54 TALDO1 JPH1 TDRD6 BCL9
MTHFR PHF1 BORCS5 PRMT3 RXRB TOR1AIP2 MGAT2 KHK GJB6 PDXP WRAP73 ADAMTS20 NT5DC3 PASK OPRK1 KANK3 OR52W1 TRH DRC4 CCNI CTSO YIPF2 TOM1L1 TSC1 LIFR
RAB5C PPP1CC NSD1 NF2 SLC9D1 PACS1 DEPP1 CASK TM7SF3 ZNF627 MSRB1 COMMD8 CHRNG ZNF8 BECN1 AQP10 ANGPTL7 PITX2 CCDC190 TLR1 HEATR9 PDGFRL ZFYVE1 TANK ZBTB48
PCDHGA9 ARFIP2 TNFSF13B SPRY2 FBXL3 PANX2 CTBS CCDC30 MCM8 PGRMC2 NRIP3 CES2 HSPB2 ACHE TGFBRAP1 UQCC4 CPT1A NAP1L4 ZXDB HK1 PAQR6 SGCE EIF2AK4 RNF222 B3GNT4
XPNPEP1 QRICH1 F12 XPO6 SIGLEC6 CELA2A CH25H SLC35F6 CENPO PPFIA3 MUC17 ATRX EPB41L3 EPHA1 C16orf95 FLRT2 CRTAP SLC35F2 ZG16B IL18BP FAABTP SYDE1 TNC CAPN10 MSMP
HNRNPUL1 ANO3 CES1 CA1 ADAM23 H2BC26 SCX TSPO DDR2 C1orf226 C20orf144 SNRPN ARPC5 PLIN3 PLPP2 MICOS13 STX10 UCN AP1S1 CCDC88B KRTAP12-2 UQCC6 GRAMD1A MOCOS TRAF4
EGFL7 KLK2 THUMPD1 SNAI3 LDHD MMD GLI4 ABCD4 ICAM3 LGI3 SPA17 BZW1 ZNF343 USP13 FBXO28 LRATD1 PDPR PAQR9 CNTNAP3 LAMC1 TMEM74B CBY3 STXBP2 NPTX1 PKLR
HPS1 RIC8B TMEM119 PITPNM3 RHO MRGPRX2 GPR27 ZFR LAYN GALM EPYC ARHGEF33 H3C3 OR13C4 RBP4 KAZALD1 GCAT TBX4 GJB4 CCDC9 RAB29 ZNF415 C3orf18 SALL4 DHX57
UPP1 SGIP1 ZNF699 CCP110 STOM DLK1 OR52B2 DUSP13B TRIM14 MYL7 FBH1 C1orf210 LTB4R2 ACD RNFT1 CMTM4 ST8SIA5 CACNB2 ASB16 TMEM178A PHF23 WDR27 GALNT15 MVB12A USP6
NT5DC1 RCBTB2 TMC4 ACTC1 RNF213 OR7G3 ACAA2 BAALC SEPTIN3 HLA-C SMIM13 PLAC1 ALX4 PET100 CLDN20 TRPV2 DNM3 EHD2 TMEM50A IFFO1 DRD5 MZB1 NLRP11 GPR132 VPS26B
DUSP16 PSMD9 RNF26 CAVIN1 GLT8D1 PHACTR3 RNF135 PCYOX1 GPBP1L1 C6orf15 CFAP251 TRAPPC6A PCM1 GLIPR1L1 RETSAT NXNL1 CHFR HIPK1 DYNLL2 NOSIP KAT2B CDH18 ATG3 PCDHGA1 TACR3
REC114 CIC RDH11 SDF2L1 THBS3 ZNF417 PKDCC STEAP2 CHST13 OCA2 ZIC5 LYSET BIRC2 VRK3 GPRIN1 SUB1 PIGY DAXX SPATS1 FZD9 ANP32E TMEM35A SPATA31G1 YJEFN3 TRIP4
HOXB5 AP2B1 EHMT1 TPGS1 CCDC92 RIN1 KRTAP16-1 EPC2 PRPSAP1 MPP7 ITM2B MET CDH15 SH3BP5L PRLHR TIPE1 HSF5 CASKIN2 RPS6KB1 JUND PBX2 URAD ACER2 HOXA13 NBEA
VPS13C PFN4 UBE2J2 KIAA0319 H4C4 ZNF79 ALX1 TLE5 ZNF687 FZD1 RAB25 LPCAT3 EPB42 STUM OR1L6 IGF2BP2 SLC25A22 TRIM67 ANKRD1 FCRL6 THTPA PHF20L1 TMEM208 PHF19 UBE2O
H2BC18 VPS8 POFUT3 OTUB1 C10orf90 SERPIND1 NMBR GMPR2 BCAS3 BCL2L12 LAPTM4A SPNS1 BTBD18 UBE2A HELT ZNF668 SPATA12 SLC25A29 BSX CD27 AAMDC PCCB SLC5A5 CHADL SPMIP6
JAK3 TSSK2 OR8A1 FSCB IGFBP1 APPL1 CDCA3 NACAD GOLGA4 SLC31A1 ZC3H4 C11orf87 ARB2A RBM41 ELAC1 FAM181A TOM1 GHRL DYNLT3 LRRC49 TCEANC2 CCNT2 TMEM179B IGFBP3 APAF1
FUT5 TMEM141 TLX1 ANKRA2 XRCC1 PROCA1 SLC68A1 CCNY ALKAL1 GRIK4 GAN UBE2Q1 FAM153A SQOR PRTN3 NBPF3 SLAIN2 OR6B3 XRCC4 POU2F1 CHRND SPX SMS ANKRD65 GCM1
TP53TG5 CFAP69 AIG1 CLIC1 HMGXB4 FCGR2A SMARCD1 PCDHA4 TNFRSF12A LRRC26 VASN IFFO2 PABIR3 SDR39U1 ISOC1 ADGRA2 LYPLA1 HOXD11 SLC31A2 CHD2 PKP2 FBXL8 NDUFAF6 TARBP2 DCAF11
MLKL CRISPLD1 PDE1C CASTOR2 TSKS CHD1 LILRB5 WDR38 GALNT10 ZBTB9 SSX5 S100G HTRA4 ABHD8 FBXL15 RMC1 GNA15 NDUFA7 WDR76 GOLGA3 CCDC74A TMEM174 GSG1 L3MBTL2 PHACTR2
PEBP1 CSF3R AWAT2 PIGS NET1 CENPP BRAP HSF2BP AIF1 TMEM215 ADPRS EED TMEM71 HAND2 CSF2RB MON2 ITPK1 UBP1 KRTAP8-1 EDA FRG1 TMEM43 H4C2 PIGX HEATR4
GASK1B P3H1 ZNF460 SLC16A13 PELI3 FABP3 ZNF644 TRIM60 DVL1 GLIS1 PTGER3 NPL IL22RA2 ERAP2 FAM89A CCDC136 TMEM131 SIGLEC11 TMEM185A ZNF587 WDR45 MCPH1 PARP1 KRT81 DUSP15
USP15 SLC2A6 MAML2 HADHB RAB9B APOBEC3C IPMK MSI1 ETFA PCDHGA8 ZNF92 CEP112 ZNF337 RIT1 NIT1 PANK2 SLC25A51 PEX10 LMO1 LARGE2 CBS TP53I3 ATOSA GNG13 GDF5
EPHX1 PAWR ZNF468 MINDY3 SLX4IP NONO RBM12 PGBD2 MMP17 CYP11B2 GPRIN2 HSD17B11 FAM229B CCNF RFLNA TTBK2 CYB5R3 SEMA4C PPM1M TRIM32 INCA1 C19orf44 SLC6A9 MARCHF9 SORL1
REXO4 FN1 ANKRD16 UNC79 CLCN6 DOK6 ORM2 TTF1 CACNB3 TM7SF2 ARMH2 HGD UQCC1 PDIA2 PCDHB16 KRTAP27-1 LTAP1 JRKL YPEL3 STK3 SGMS1 HOXA3 TMEM245 BLTP2 UTF1
RCVRN ZDHHC18 EDEM1 SPRING1 ZNF562 STK10 ADM2 RAG1 BOD1 NFYA TMEM204 ZSWIM5 SLC25A18 STAP1 WDR91 CDK5RAP2 WIZ GDF7 LINGO2 TMEM255B CST7 ASIC5 TBX1 ZMYND8 CCND2
TBX6 RAB23 CNOT2 MARCHF2 PRUNE1 RETREG3 GTPBP3 HSPA4L RTBDN LCAT IRAK2 TSPOAP1 INO80D MARK3 KLHL42 ADSS1 LYPD6B TLR3 FANCF FKBP1A CRYZL1 MSS51 NOX5 PLCD1 MLLT3
RANBP17 SMIM1 H2AZ2 SPATA45 MT1M VILL SH3BGRL DDX31 RIMS2 NRG3 MOV10L1 PHYHD1 TMEM143 TAPT1 MXRA7 CPNE3 RGS9BP MT1X C3 EID2B VCPIP1 TENM3 ZNF425 FRAT1 NGEF
SLC41A3 LRRC37A3 SMIM29 NHLRC4 ACBD3 IDE ACSF2 EOMES CITED4 NUAK1 HLA-F HLA-DQA2 EPHX3 TBC1D12 CEP15 CIMIP2A RBM34 DORIP1 TAC3 SEMA3F TSFM RHBDF1 CDS1 EXTL1 HECTD1
SCN3B TJP1 TRAF1 OBI1 TAF9B LIX1L UAP1 BPNT1 FAM174C CYP27C1 TAF4 VPS37C PLXNA1 MYOF SULT2B1 FAM8A1 FAF1 TOB2 STARD9 FGL2 PTTG1 DYRK4 CEP152 GNAQ TBC1D31
FAR2 CYP2R1 UGT2B28 PPM1G SETD4 RAPSN ZNF148 EHMT2 DEFB134 ITIH3 COA8 ADRA2B RNASEH2C SDCBP ZNF622 ERC1 GPR155 CBLN4 BCO1 PTDSS1 KRTAP4-4 WASHC5 LEMD3 SYNE1 OR2B11
RAX NRM SMAD1 PHLDA3 ABHD15 KNTC1 ACTN4 CRAMP1 MYCBPAP UBR2 AKIRIN1 GOT2 AKAP8L EBI3 GCN1 ZBTB34 SLC2A13 UQCR11 CC2D1B MSX1 OR2T2 MTHFD1 SLC38A2 MTHFS

Link: https://depmap.org/portal/cell_line/ACH-001211
